r8 part of basointermediate reticular formation
Mus musculus (genes given as human orthologs), Harmonizome dataset Allen Brain Atlas Adult Mouse Brain Tissue Gene Expression Profiles

Set type: tissue
Association: gene-tissue associations by differential expression of gene across tissues
Measurement: gene expression by in situ hybridization

High expression (1045):
RSPO3, MRPL30, BTBD6, POLR3A, MCM9, TMED5, GEMIN5, SLIRP, SYCP3, GIMAP8, TYR, AURKB, DDX11, NODAL, TAAR2, PTGDR2, TWNK, IFT22, SPATA32, TMC4, ZP2, CABP4, PDE8A, ERAS, CCDC66,
MC3R, TEAD4, DMBT1, C16orf78, CD5, OLIG3, ST8SIA4, MINDY1, RCL1, GTF3A, TNNT2, NPVF, PTPRT, SGF29, ETV3, ZNF597, SRP54, IL12RB1, KLHDC10, NUDT18, TADA2B, BPIFA3, PLEKHA8, BORCS8, GREB1L,
NUDT22, NDUFAF2, HOGA1, EMD, HELZ, MARCHF10, ARMCX5, CASP8AP2, TEX28, RTL5, FAM174A, HILPDA, H3C8, PARVB, COPS9, ZNF408, KRT35, ZNF665, UTP14C, YJU2B, PATL2, KCNA3, KIF26B, SHE, DMRTA1,
AQP11, FBXO17, CNDP1, ANKRD61, GPER1, KCP, SPSB1, RPUSD4, LY6G6D, FBXL21P, YTHDC2, PMEL, SLC39A9, WDR81, TAF11, XPNPEP2, FCF1, ENTREP1, IFT74, GRB14, LRRIQ4, HMGB4, DIS3L, ALX1, IHO1,
TRPV1, CEP164, CABYR, AXIN1, RBBP5, TANGO6, UCK1, B4GALNT2, FAM170B, SUPT16H, DCUN1D1, CHM, FAM111A, VEGFB, BIN1, RASGRP3, TADA3, WNT2B, PTDSS1, MLXIP, RAN, HMX1, PLA1A, FASTKD2, FIG4,
NUS1, CCDC110, GLRX, DERL3, NRG3, NRCAM, PLEKHS1, ACACA, OR10V1, TBATA, JAK3, TAS2R38, MAP4K5, AKT1S1, PRODH2, PPP2R1B, LILRB4, TMEM52B, CMSS1, MSH6, CD109, USP49, FBXW2, PGCKA1, IFNGR1,
MOSPD3, MRPL33, BBC3, SERAC1, FAM217A, SKA1, STX17, LRP11, MAD1L1, TLE5, SYCE2, TMEM150C, FBXO28, DDR1, CCDC34, MUS81, WDR70, TBX21, TLCD3A, LVRN, APBB3, WNT4, TAFA5, NEK3, SLC35F6,
C1orf210, APOL6, C18orf32, TTC34, COPG2, SPOPL, SHOC2, C2orf42, CSK, TMEM169, VPS35L, RNF6, CTSW, TMEM192, BMPR2, YPEL5, GRAMD2B, ZDHHC21, ZBTB42, C10orf62, MIF, IRGQ, SRP68, ELF4, INO80D,
SCN9A, BATF2, TTC9, THADA, CPTP, C3orf38, IPMK, TBKBP1, CCNDBP1, ZNF513, SNF8, MOK, SLC10A5, OR13A1, LRRC72, SLC23A3, DHX37, SNCG, SCTR, C8orf74, PHKG1, SAMD15, TIE1, CIB3, SPOCK2,
COLEC11, CD80, ZNF786, ANGPTL2, RTL3, KPLCE, ENPP5, TAF1B, GHR, UBE2W, MTOR, DSG2, GNG11, POLR1C, POU4F3, KRT4, TUBE1, CDCA4, SH3RF3, TRAF7, PRORP, OR2C1, DCDC1, RNF222, BCAP31,
THY1, DPEP3, GARNL3, PAPSS2, IRGM, C10orf71, PIK3C3, EIF3F, PEX11B, TMEM250, SRARP, ASB11, CLDND2, PPP2R3C, ISCU, IDH3G, ENGASE, NMRK1, JKAMP, DENND2C, NDUFAF1, SYP, FAM170A, SMAP2, DUS4L,
FSIP1, DEPDC7, UTS2B, UBE3C, SLC35B3, TMEM60, PPFIBP2, MPND, MSGN1, CIMAP1A, TRAK1, GAB1, MSH4, XK, CCT8, CENPK, SLC33A2, KLHL18, ABHD10, TCEA3, RUVBL1, NKPD1, BICD1, AP1G1, PIK3CA,
HSPA12B, ATP6V1H, DPYSL4, ACTR5, LRRC73, GSX2, MAP3K11, DNAH11, TMF1, PLSCR5, PAX4, MRTFA, CRH, SAXO1, MTR, CD302, MGAT4B, PPP1R3A, CCNH, IRAK1, ESF1, KLHL26, ITGAE, BPNT2, ABRAXAS2,
TTC1, EPPK1, GP9, KLHL25, ATP5PB, GGT6, PIK3R3, SYT8, TOP2A, DDX60, ATP6V0B, SPN, GBA1, OVCA2, ACSM4, EPRS1, USP18, NOX3, C2orf81, CCDC90B, STK38L, PRPF40B, VRTN, PSPN, TFDP2,
AWAT1, PSTPIP2, RGS19, KREMEN2, UCP3, ZHX1, PRSS35, RPF1, SIGLEC8, SLC27A2, ETAA1, TNFRSF12A, R3HCC1L, VDAC1, GML, RAB7A, SIGMAR1, TSHB, LIN9, ZNF251, PRKAA1, BDKRB2, METTL26, RHOT1, S100A5,
ARL5B, CDC50B, SLCO2A1, BIVM, MTF1, ASB2, DUT, SETD7, RAB3GAP1, SCARB2, LIG1, UBE2V2, TIMM22, MISO1, C9orf72, FGFBP3, DIO1, UBE2Z, SPRR1A, AURKA, ATP6V1A, NDUFV2, QPRT, PCLAF, KCNMB2,
TMEM139, PUS3, TMT1A, RBIS, CS, ENO1, F11, DOK4, LCP2, OS9, C6orf118, TRPM1, SNTA1, ARHGAP35, GPATCH2L, STK35, SGSM3, RUSF1, BEX3, SLC35B4, REEP1, MOCS2, SLC6A15, TMEM230, ELMOD3,
CD164, CDC42BPB, WDR89, KAT5, FXR1, LIN52, SNAP91, PKD1L2, PTCRA, CSGALNACT2, SULT4A1, PHYKPL, GPRIN2, GBE1, ANGPTL6, TIPARP, KLHL12, MSMO1, PEX11A, IL10RA, BHMT2, FJX1, PDPN, FMN1, SMG8,
PGC, LRRC8C, SMCO2, GJD2, ATP5F1C, GREB1, FAM89A, MARS1, SELENOV, ISCA2, SMU1, EIF3D, TPCN2, TAGLN3, KCNG1, PARPBP, SCPEP1, ABTB2, TYW3, TUBB1, NCS1, TMUB2, FBXO44, ATP5F1A, STX18,
CCDC185, ZW10, VEGFD, MTAP, POPDC2, DNAH9, ARHGEF17, CLINT1, TRAF3, FOXO4, RPP30, DSE, SEMA4F, RRAS, MAP3K20, CDC16, SZT2, SPATA7, FAM209B, FANCA, TRIB1, PPY, VCP, GUK1, ARL2,
JMJD8, HMCES, SECISBP2, EPGN, NR1D1, PNLIPRP1, EIF5, GALNT1, ADCY3, PSMD1, CLK2, ARSA, PLK3, UBR4, HPX, S1PR4, SLC25A11, FGGY, ATP6V0E2, FECH, ERVFRD-1, GPX2, CAPN3, PRAF2, MGARP,
RGN, UPF3A, CSNK1G2, MS4A6A, UNC93A, MDH1B, SURF1, SLC35A5, ZNF654, EIF4G3, BCL2L1, SMOC2, EIF4ENIF1, PTK7, FADS3, MON1A, PADI2, EPB41L3, EEF2, APAF1, VSIG1, EPS15, EMC10, GAS2L1, KLHL38,
NDUFA9, FAM163A, UAP1, RRP15, GGCT, CPSF2, KLF6, NDUFA8, PHLDB2, COL2A1, ABCB8, IMPG2, POC1B, RHOJ, TRMT10A, CHMP3, YWHAH, MAGEB18, ELOC, SSNA1, YPEL4, DPM2, UROD, PSMC6, COX6A1,
WDFY4, TRIP13, C1QBP, GPR183, SLC1A7, GBP2, ZNF839, NFE2L2, PHKB, AIF1, BICC1, LIPT2, MOCOS, ARL8A, GUCY1A2, MRPL19, ZNF112, SPATA20, RBMS1, IFT70B, DRAXIN, FAM221A, SEC31A, FOXI2, LHX5,
TGM4, CDKN2B, ESS2, PSMA7, KLHL15, AURKAIP1, SLC7A1, KLF1, BEND3, NACC1, ZBTB6, MTMR2, APOB, GABRG1, MAPK9, PMM1, USP5, HMX3, PHB1, ALDH1A3, CRLF2, MYC, MMP19, FBXL17, ZNF585A,
LRRC34, TAOK2, PITPNM3, C16orf86, OR1M1, NT5C, SLC35B2, PREP, LPIN1, RASSF5, EMILIN3, WFIKKN1, PRSS42P, OAZ2, COX7B, ADM, KIF2A, COPRS, DYNC1LI2, SERPINF1, SNX19, THUMPD2, ATP6V1F, SH3BGRL2, MSH3,
MTMR3, RBFA, CCDC8, FFAR4, GPR26, FUT4, SPACA7, ANO2, ZNF395, LRRC15, PHF20, FOXR1, DDX1, FDPS, CSDE1, KATNBL1, PARN, BCAR1, TRAF5, CLTB, CDKAL1, CRPPA, ATXN7L3, SDHD, TRMT5,
LRRC10B, MATCAP2, RAB11FIP5, TFPI, METTL22, CDK5RAP1, TASL, RBBP4, ZFTRAF1, OFD1, SCN10A, SPRYD4, SPATA3, CHRNA7, MR1, CYP2C18, TTBK1, TMEM171, PRRX2, LHFPL3, FSHB, RBM4B, PGP, CD84, BRAT1,
ATP2C2, TMEM114, RANBP1, ALOX5, SCRN3, GFI1B, DBNL, ING1, PLD2, SMG9, EIF4EBP3, ZSCAN12, DCTD, SAG, MAST4, ACSL1, BEAN1, COL22A1, DCK, SNX27, MBOAT1, PAQR7, TAT, DNAJB4, SFR1,
YWHAB, NME2, REM1, ZC3HAV1L, INSIG1, KIF1A, SLC16A10, MFSD6, PSENEN, C21orf91, MCM8, MED19, PIGW, OAS3, NDST2, VNN1, IPO8, SHANK2, OCM, PRPH2, HACD1, DDT, PRKDC, SLC25A25, THOC5,
STX19, POU4F1, TCFL5, COG6, MDGA1, BIN3, MYBL2, CTBP1, PHAX, HEMK2, RBM19, GATAD1, RNF144A, PNPLA7, PFKFB1, TTC27, TEDC2, PDE4B, RANBP3, PRKAB1, RAB2A, TRMT11, IL6R, VCPIP1, WNT1,
ADAMDEC1, DCAF8, GPR37, KCNJ12, MCM3, MFAP4, SMIM23, HDHD3, TJP3, CHP1, USO1, ZNRD2, ADAMTS10, KLHDC2, GPHB5, TGFBR3, CLCN3, ZHX3, SPINT4, KGD4, NUP133, DNAI7, CD164L2, SPACA4, SAT2,
CNTN1, DLGAP3, DRAP1, PAQR8, RAB34, CCER1, ZFP3, NSUN6, TLE6, CDC42EP5, TBC1D15, LRRC8A, CISD1, CCM2, STK3, PYGO2, OXSR1, HGH1, PRPSAP2, C22orf23, TENT5D, UQCRFS1, ERBIN, LMOD3, TCF19,
MED18, TNNI3K, FBXL13, BCAS2, TMC2, NOD2, APC2, SLU7, RGS17, MICU3, TMCO5A, COQ5, IL1R1, SCN7A, RTL8C, FBXW9, LRRC49, REG3G, C11orf97, ROMO1, DND1, SLC12A4, PCSK4, ADAM19, PRRG4,
SUPT3H, HDHD2, SHISAL2B, PIP4P2, PRDM10, ZNF579, PEAR1, WNT10B, MCRIP2, PRDM5, NT5M, NDUFS8, FRMD4B, STRA13, PTPRR, ARHGAP44, UBA7, MKI67, ABHD8, CHCHD4, AZIN2, RTL8B, GPSM3, IQCH, WBP2NL,
HEXA, APBB2, RRAGB, CPAP, WNT8B, FAM171A2, HEATR6, MRPL39, IQCJ, LMX1A, STIP1, LMNTD2, CLEC14A, LPAR6, AARD, TMEM218, KIRREL2, NDUFA2, CCT3, CNIH3, ZDHHC5, WNT3, ODF2L, SPRYD3, CLSPN,
ZNF341, SLC4A8, TRAF4, DMBX1, SETBP1, PMPCA, PSKH1, BCAS3, ZDHHC22, TSPAN11, BACH2, PLCL1, ANKRD55, ANAPC2, TAAR5, MAPK11, SC5D, ZNF382, SACK1E, RNF7, EXOC3L2, FRS3, IFNK, HYAL2, GDAP2,
GPR45, INVS, HSPD1, SLC22A15, STAT1, EPB41L1, TMEM179B, TTLL12, DNAJB12, SPMAP2, TMEM43, KLHL24, HMGA1, CLASP1, NSRP1, ALPK3, RNF183, RTN2, FIGNL1, IRF7, ZNF827, SMIM12, IFNG, ACTR3, RAB13,
MFSD2B, IL20RA, RAB6B, NEURL1B, FOLR2, PHOX2A, NOC3L, TMEM225, OLFM4, ADAMTS13, ATP5MF-PTCD1, FGF13, FBXO7, NR2E3, NAALADL1, ADSS2, RNF213, BARX2, BRICD5, MBD3L1, RHAG, KATNB1, INTS11, CCDC134, AQP9,
GARIN5A, CFAP96, AIFM2, ALG9, ACP6, DUSP28, EVX1, BCAT2, REEP6, LOC100505478, NFE2L1, BTD, RIT2, FAM124B, ADORA3, KANSL2, PRSS38, ELAPOR2, TFRC, NOL7, ANKRD46, KCNK13, NR4A2, ASB6, RNASEH2C,
RAP2C, ABCA4, AMPD2, UTP3, GTF3C6, LAMTOR2, MPP1, SLC6A9, TMEM201, RHOV, SCEL, HLX, ARRDC2, GOT2, CRTAC1, RARA, LRR1, OSGIN1, BLTP3A, C1GALT1, PPIL4, PLCXD2, TNF, APLP1, MID1,
PPCS, HOXD10, AGPAT3, MRPS25, UVSSA, PSMD13, INSR, AGPAT2, LRMDA, AFM, NR2C1, HEATR5A, NEGR1, TRAPPC3L, GTF3C4, PTPN18, YTHDF2, PLA2G4D, KIN, POP7

Low expression (550):
HACL1 ETV4 EMILIN1 TMEM174 UNC45A PGLS ZNF426 MYOG SIX5 DCLRE1A FBXO4 TBC1D10A VWA3B OLFML3 SESN2 TREM2 SNX24 NAA35 SOWAHD PIK3R6 MRPS17 WHR1 DNASE1L3 AMOTL2 NGEF
METAP2 EIF4EBP1 CNFN PARP2 UNC13B C11orf68 TRIM40 C1QA CEMIP PPP1R16B GATA5 EPB41L2 ZDHHC6 PCNX4 ERRFI1 MMRN1 HSF5 CCAR2 MYT1L WIPI1 BCAR3 DNAJC28 CDH15 AGBL5 CHRDL1
ELL KLF5 CENPE USP51 VOPP1 NUP88 CHRNA10 WDR83 CHRNE SQOR MTMR4 CDC42SE1 BCL2L14 SLC6A1 EXOC3L4 MSR1 ASRGL1 SAA2-SAA4 SIGLECL1 MAFF KCNK4 AGPAT1 APOH TAF3 PCDHGA8
HSD17B4 LCN8 EYA3 SPTBN1 BAZ1B MFNG NCOA1 ITGB7 UACA PRDM16 ELP6 WASF2 C7orf25 ELMO2 CRY1 CILK1 ZCWPW1 APOLD1 GTF2A1L SMARCD1 IFFO2 DHRS11 MAP10 NNAT PTHLH
OSBPL2 DCTN5 MYNN EMSY GIMAP6 SNX18 METTL25B GCLC NME6 B2M CDT1 PER2 KCNK16 LARGE2 FAM133B ZIC2 CD38 CDC40 RPL37 SOX18 VMAC KRT79 HNRNPLL POGK TMEM63C
HMG20A BLNK SND1 UBL7 PTPN21 SYS1 VPS45 WNT3A RNF141 LRRTM1 TNRC18 EDNRB TNPO1 CABP5 SLC17A9 OTUD6A POLA2 SOBP EPYC DCAF12 CYB561 STAT5B ARHGAP31 PIWIL2 DNAI4
TARDBP KIF2B NAGPA ZDHHC7 MED13L AMZ2 MUC15 SUGP2 PDE5A IFRD2 MYCL PLAGL1 CAVIN3 RSPH4A CCDC166 EGFR CPED1 TCF4 GEN1 NUSAP1 FMOD CCNK AIDA UQCRC2 CCDC59
CLK4 LZTR1 PDZD11 TMC8 COMMD7 FN1 HEY2 HTRA3 SLC27A1 GRK4 FZD7 ACR RFX4 IFIT1 PCDHGB6 SMARCAD1 ESAM KCNIP3 MYF6 GLOD4 CSTF3 FAT4 DHX57 TMEM167B SH3RF2
CSPG4 UQCC4 TMEM263 KCNH5 BANP SPTBN4 RMI1 SLC35D3 TMEM245 GKN1 SEC61A1 TNFRSF1A TIA1 USP24 ORAI3 PCDHGB5 ZNF416 MIF4GD SERTAD3 MPV17L2 FAM20A TJP2 RNF8 CD47 SAMD8
DCHS1 LDB2 PITX2 KLHL42 OXGR1 DUSP29 IFRD1 VSIR SDCCAG8 LAMA5 BCCIP MRC1 LDHC FBXL7 CDK5R2 HES5 KALRN GRIA2 FAM81A PLCG1 CA4 BTBD2 MOXD1 SIRAL2 ABHD13
C9orf152 SDHAF2 BHLHA9 SIKE1 ICAM5 IQGAP3 KCNK15 TTC23L ARHGAP1 RNF133 TMEM222 NFIX GMNC ATN1 FGFR4 MSANTD1 VRK2 COL1A2 DCPS TMEM100 PNOC SOX17 CDC27 TECRL BLK
SLC25A23 CBFA2T3 AOAH OOEP POLM PRPF19 KCNF1 CNIH4 HS2ST1 NUP107 FXR2 SAPCD2 TRMT10C CPA2 CTPS2 PSMC3IP CNTROB POP4 LENEP ENPP1 SLC25A18 MAN1C1 RBM10 THBS4 INTS14
KDELR1 SSUH2 MACROH2A1 CALR RASL12 KLF2 KCTD13 PTPRZ1 IFIT1B FLNC RETSAT RNF114 PTN OPN4 POU2F2 SLC71A2 MED25 PHKA1 KCNJ4 CTXN1 ZWILCH TM4SF20 EXOSC10 PCED1A CCL25
CACFD1 CHRND KIRREL1 DLG1 AP1M2 OR4D6 PRRT4 COX17 KIRREL3 ZMYND10 DSCC1 RHBDD1 WNT10A OR14J1 RNF135 SVEP1 CENPT SOX2 SLC46A3 HHIPL2 SLC30A1 TRPS1 STX3 ACOT2 DUOX1
A4GNT GNB1L GPX8 DHRS7B C2orf80 DSC3 ERLIN2 ACTRT2 PLA2G2F NOP2 SOCS4 RPL21 CTSA RBM8A TAF4 N4BP2L2 ATP13A1 SCARF1 C1QC WBP11 MAD2L1BP MYO3A HNRNPH3 PARP6 RRS1
AREG CPT1B EFNA1 GRIN2C MOSPD2 TACC3 GRIK2 PABPN1 ELK4 KIAA1191 PNPLA1 RBP3 GRIN1 PABIR1 CAPG PKDREJ TEX9 CCND2 TRANK1 PLEK2 DCLK2 THBD PRPF6 JAZF1 MON1B
TRPA1 BRMS1 SIGLEC1 CIRBP SLC25A45 TSPAN15 ITPRIPL2 PCED1B CXCR5 TRPM7 SLITRK5 SMTNL1 SPON1 SLC38A11 GSK3B GLRX2 BCL9 XRCC2 TMEM132A KCTD11 DERL1 ZDHHC23 PLXNB2 TMEM229A NDFIP1
PPDPF NCAPH2 TUBGCP2 MICOS13 BAHCC1 ZNF777 CFAP410 FBXO21 RAD21 FAM32A HMGN1 TEX56P GIT2 SYT17 EPHA10 AMN1 GAPT API5 KCNJ9 ADGRF5 PDX1 KY NDEL1 CYREN ZNF717
DYNLT1 ERLEC1 ARID4A ETF1 FAM20B ATF7IP ATAD3A ID3 CHMP7 VPS37D UGT1A1 TMPRSS15 RHOBTB3 SDC3 OSER1 ARL13B SLC35G6 SLC50A1 CCDC51 EHBP1 SLFN12L HIGD1C MAT2A LUC7L3 EDEM2
DOCK2 NFKBIL1 LYSMD4 LPP LRRC40 TRPM8 SET GPR151 ST14 MFGE8 ARHGEF18 PSORS1C2 TLX1 RPL22 FAM161B FGFBP1 COPG1 PLEKHH2 PIM1 C1QTNF4 LDLRAD3 DNAJB8 RTN4 GDF6 DCLK1
VASH1 ZP1 HOATZ FOXD1 PSD2 PTDSS2 PRMT2IP TPGS1 CDX1 THYN1 NUDT2 KDM3A INPP1 DNAH1 TRIM17 S1PR3 CLEC11A OSBPL10 SFRP5 HVCN1 LTBP4 PALM SHC4 PPP4R3B RGS13
KIF16B EEPD1 ANO1 S100A1 PCDHGA10 MPP3 CLPS SRRT MACC1 ASPSCR1 GALNT5 DCAF12L2 POMGNT1 S100A13 F2RL1 PLK2 PIGS NEU3 MCL1 SERPINB9 ZKSCAN5 LRP1 KDM5B LZTS3 MVP
